regulation of actomyosin structure organization
Danio rerio, Gene Ontology annotations

Any process that modulates the frequency, rate or extent of the assembly, arrangement of constituent parts, or disassembly of cytoskeletal structures containing both actin and myosin or paramyosin.

Identifier: GO:0110020
Parent terms: is a regulation of actin cytoskeleton organization
Regulates: regulates actomyosin structure organization
Child terms with annotated genes: regulation of stress fiber assembly (14); regulation of sarcomere organization (14); regulation of cardiac myofibril assembly (2); regulation of cytokinesis, actomyosin contractile ring assembly (1)
Aspect: biological process
Evidence codes: IGI genetic interaction; IMP mutant phenotype

Genes annotated directly (2):
- atrn (attractin): acts upstream of or within, IGI with alkbh4 PMID:28924386; IGI with ZFIN:ZDB-GENO-190604-14 PMID:28924386; IMP PMID:28924386
- alkbh4 (alkB homolog 4, lysine demethylase): acts upstream of or within, IGI with atrn PMID:28924386; IGI with ZFIN:ZDB-GENO-190604-14 PMID:28924386; IMP PMID:28924386

Further genes annotated to more specific terms (31):
- arhgef10 (Rho guanine nucleotide exchange factor 10)
- arhgef10la (Rho guanine nucleotide exchange factor 10 like a)
- arhgef10lb (Rho guanine nucleotide exchange factor 10 like b)
- ect2 (epithelial cell transforming 2)
- fhod1 (formin homology 2 domain containing 1)
- fhod3a (formin homology 2 domain containing 3a)
- fhod3b (formin homology 2 domain containing 3b)
- im:7139070 (im:7139070)
- klhl41a (kelch like family member 41a)
- klhl41b (kelch like family member 41b)
- limk1b (LIM domain kinase 1b)
- mgat1b (alpha-1,3-mannosyl-glycoprotein 2-beta-N-acetylglucosaminyltransferase b)
- mylka (myosin, light chain kinase a)
- neb (nebulin)
- nrap (nebulin-related anchoring protein)
- obscna (obscurin, cytoskeletal calmodulin and titin-interacting RhoGEF a)
- pfn1 (profilin 1)
- pfn2b (profilin 2b)
- ppm1f (protein phosphatase, Mg2+/Mn2+ dependent, 1F)
- rbm24a (RNA binding motif protein 24a)
- rhpn2 (rhophilin, Rho GTPase binding protein 2)
- rnf2 (ring finger protein 2)
- rttn (rotatin)
- smyd2a (SET and MYND domain containing 2a)
- styxl2 (serine/threonine/tyrosine interacting like 2)
- tesk1a (testis associated actin remodelling kinase 1a)
- tesk1b (testis associated actin remodelling kinase 1b)
- thraa (thyroid hormone receptor alpha a)
- thrab (thyroid hormone receptor alpha b)
- ttn.1 (titin, tandem duplicate 1)
- washc5 (WASH complex subunit 5)
